Organism: Mus musculus
Source: Enrichr library MGI Mammalian Phenotype Level 4 2024
Set type: genes associated with a phenotype
Resource: http://www.informatics.jax.org/

Genes (14):
- Col2a1 (collagen, type II, alpha 1)
- Comp (cartilage oligomeric matrix protein)
- Fgfr3 (fibroblast growth factor receptor 3)
- Gpc6 (glypican 6)
- Hspg2 (perlecan (heparan sulfate proteoglycan 2))
- Ihh (Indian hedgehog)
- Kdm6b (KDM1 lysine (K)-specific demethylase 6B)
- Matn3 (matrilin 3)
- Pbx1 (pre B cell leukemia homeobox 1)
- Pthlh (parathyroid hormone-like peptide)
- Scube2 (signal peptide, CUB domain, EGF-like 2)
- Shh (sonic hedgehog signaling molecule)
- Sostdc1 (sclerostin domain containing 1)
- Tns3 (tensin 3)

Gene set: Decreased Chondrocyte Proliferation MP:0014101
